Organism: Mus musculus
Source: Enrichr library Allen Brain Atlas
Set type: genes expressed above or below the brain average in a brain structure
Resource: http://www.brain-map.org/

Up-regulated or higher (301):
Mlc1, Lrrc43, Slco1c1, Loxl2, Gjd4, Apeh, Pm20d2, Kcna5, Alox12b, Hoxa4, Nagk, Ascc1, Ube2g2, Prph, Fcf1, Bmx, Ppil6, Antkmt, Mgat4a, Phox2b, Clybl, Clcn5, Tnfsf8, C1ORF53, Uxt,
P2ry14, Aida, Ap3s2, Dynlt4, Pacrg, Sack1e, Cdc14b, Bpifb2, Rgs5, Hoxa2, Hoxc4, Vat1, Apc2, Exog, Tex11, ZNF91, Vit, Igfbp3, Parn, Zfp786, Mdc1, Ahnak, Nfatc2ip, Tmprss11a, Ift46,
S100a10, Mad1l1, Sox9, Stk17b, Npff, Pdcl, S1pr3, Slc25a18, Ptov1, Papss2, Dbh, Pgd, Rbms3, Eif5, Lmo2, Zmym4, Ptpra, Asb2, Ptgr2, Cog5, Sec23a, Gpr101, Fam193a, Tbl1x, Insrr,
Tshz2, Mettl27, Oat, Gnai3, Dgka, Col4a3, Ubfd1, Mvk, Psmb6, Odad2, Morc3, Slc35e3, Spen, Cacna2d4, Wif1, C20ORF96, Zc3h6, Agpat2, Snx22, Mgam, Prdx6, Fzd10, KIAA1715, Kl, Elp3,
Acly, Cdc14a, Slit2, Hes1, Or52d1, Septin1, Bet1, Gfra3, Ttll8, TAS2R4, Tbx6, Kbtbd2, Pirt, Poglut1, Opn4, Zmynd15, Faim, Cdh15, Cpt1a, Cst11, Txn1, Exoc5, Ywhaz, Ubxn10, Prpf3,
Slc7a11, Ssr1, Rcl1, C1ORF86, A4galt, Zfp593, Gpr19, Rnh1, Ccdc180, Marchf8, Cst5, Npffr2, Fn1, Gpr139, Parvb, Capns1, Acsl1, Slco5a1, Tagln2, Zbtb4, Hspb8, Nmu, C19ORF44, Micos10, Izumo1r,
Fgfr4, Pdgfrb, Atf7, Enkur, Zfp516, Txnrd3, Adamts2, Wt1, Tlr7, Fasn, Flt3l, Tbc1d19, Alg2, Rhcg, Cep120, Rph3al, H1f8, ZNF773, Ubap2, Efna5, Ier3ip1, Smarcal1, Sync, Cop1, Lrriq4,
Gtf2b, Ntrk1, Zfhx4, Runx1, Catsper3, Fam234a, Ppt1, Pkd1l2, Ddc, C10ORF107, A2m, Adgrf1, Lims2, Cnmd, Gns, Bcam, Samhd1, Timd4, Cd163, Gpr150, Rpgr, Slc22a13, Nos2, Ninj1, Commd8,
Psmd12, Chrnb1, C2cd2, Nkain3, Fzd4, Apoa1, LOC101929469, Chrna9, Tacr3, Kcnj14, Synrg, Lhx1, Gal, Taf1, Snx6, Relb, F2rl2, Ebf2, Ptpn18, Itgb1, Bmpr1b, Uck1, Klkb1, Kcnmb1, Scn9a,
Leprot, Coro2a, Spcs2, Myo7a, Uts2, Hoxb2, Atp9b, Scrib, Drc10, Gab2, Ppp1r14c, Slc35f2, Ubxn11, TAZ, Myocd, Akna, Pgf, Akr1b1, Col8a1, H1f2, Dnajb7, Lcp1, Gpx1, Mier3, Nsdhl,
Slc13a4, Sec24c, Wfdc8, Ptpn7, Gabrr2, Mmut, Cept1, Mmp27, Rac3, Id3, Tns1, Tmem87b, Ntrk3, Farsb, Hvcn1, Skp2, Runx3, Npr3, Fign, Tmem35a, Cspp1, Cd55, Msn, Bbx, Sema3d,
Plin2, Irf1, Lfng, Bmp2, Anxa2, Slc18a3, Slc1a4, Ubxn7, Cradd, Wnt5b, Fam149a, C5ar1, Gpr176, Kctd10, Mmaa, Elf4, Neurl3, Kdelr2, Lhfpl2, Yif1a, Ppil1, Itga11, Atp1b4, Lax1, Pdia5,
Zfx

Down-regulated or lower (300):
Aadat, Abhd13, Abra, Acoxl, Acp2, Acr, Acsm5, Acss1, Adam20, Adat1, Aebp2, Agxt, AIM1, Aldh3a2, Amacr, Anxa10, Anxa13, Apip, Aplf, Apoc4, Araf, Arhgap45, Arr3, Atf7ip2, Azgp1,
Bank1, Bhlha15, Bloc1s3, Bmp15, Bnip2, Brix1, Brox, Bspry, C10ORF32, C14ORF105, C15ORF43, C16ORF70, C16ORF96, C17ORF85, C19ORF70, C1ORF177, C1qtnf7, C21ORF91, C2ORF76, C5ORF30, C9ORF152, C9ORF78, Cabp2, Cbx2, Cbx7,
Ccdc110, Ccdc158, CCDC169-SOHLH2, Ccdc68, Cd7, Cd84, Cd86, Cdca7, Cdhr5, Ces5a, Cgrrf1, Chac2, Cldn18, Clip1, Clrn1, Cog2, Commd3, Cope, Cpt1b, Cpxm2, Ctdspl2, Ctsa, Ctse, Cwc15, Cwc27,
Cxcl17, CYP3A5, Cyth1, Dars2, Dcakd, Ddx46, Cr2, Dennd1c, Dmrt1, Dpagt1, Dtx2, Dynlrb2, Eif2b2, Eif3m, Epha5, Esco2, Esrp2, Fabp1, Fam167b, Fam20b, Fblim1, Fbxl8, Fbxo32, Fcamr, Fcrl1,
Fga, Fgb, Fgg, Ftsj1, FUT10, Gast, Gatd1, Gga1, Gnl3, Gnpat, Gpr156, Gpr34, Gramd1a, Gypc, Haus4, Haus7, Hexd, Hgfac, Icam4, Ido2, Ikbip, Il17b, Il23r, Inca1, Ing2,
Irf2, Isca1, Isg20, Kbtbd4, Kcnk10, Kntc1, Krt13, Larp4b, Lemd2, Lenep, Litaf, Lmbr1, Loxl3, Ltb4r1, Ltv1, Lyg2, Lyplal1, Lyrm2, Mapk7, Mbl2, Mboat2, Mccc2, Mcoln2, Mcph1, Mdfi,
Med13l, Med22, Med27, Mettl22, Mfap2, Mical2, Mlycd, Mmp12, Mocs3, Morc1, Mpg, Mprip, Mrpl18, Mrpl30, Mrps16, Msx2, Mtif2, Mtmr2, Muc20, Myl6b, Myo15a, Nmi, Nanp, Narf, Nat8l,
Nbas, Nle1, Nol11, Nono, Nop16, Nqo2, Nrap, Nudc, Nudt5, Nup42, Nxnl1, Nxt1, Olah, Or10v1, Or1b1, Or2t1, Or52j3, Or5a1, Otos, Padi6, Pcdhb15, Pdc, Pdilt, Pdzd8, Pex3,
Pgm5, Pikfyve, Pla2g1b, Plcl2, Plec, Plekhf1, Plscr1, Poglut2, Pole2, Pole3, Polr1g, Polr2h, Prnd, Prpf19, Pter, Ptges2, Ptges3l, Ptprn2, Rad51ap1, Rbm12, Rexo2, Rgmb, Ripor1, Rmnd1, Rnase12,
Rnase13, Zfp36, Rnf180, Sack1g, Sar1a, Scly, Senp1, Sfxn2, Shisa4, Siglecl1, Sirpb1a, Sirt7, Slc15a2, Slc35f4, Smpd4, Snrnp70, Spred1, Sprr3, Srpk3, Srrt, Stambp, Stim1, Sult1c2, Tab2, Tagap,
Tcea1, Tdrd3, Tex13a, Tgm4, Tm9sf1, Tmem116, Tmem161b, Tmem167, Tmem179b, Tmem45b, Tmem71, Tnfaip8l1, Tox3, Tpk1, Trim40, Tubg2, Tuft1, Twsg1, Ube2h, Ube2i, Ubp1, Uchl3, Uhrf1, Upb1, Upp2,
Vmo1, Vps37c, Washc3, Wdr26, Wdr37, Xrcc2, Xrcc6, Yipf5, Zc3h12a, Zcchc9, Zdhhc12, Zdhhc4, Zfand6, Zfp143, Zfp28, Zfp287, Zfp473, Zfp518b, Zfp692, Zgpat, ZNF14, ZNF169, Zscan20, Zswim1, Zswim5

Gene set: Nucleus of the solitary tract, commissural part
